LEPROTL1 (Homo sapiens): relations recorded in MSigDB transcription factor motif sets

LEPROTL1 has its expression controlled by ATF4; ELK1; GABPA; GABPB2; LEF1; MAFG; STAT4.